Transcription factor: CC2D1A (coiled-coil and C2 domain containing 1A)
Species: Homo sapiens
Database: ChEA3 tissue library, fibroblast
Content: genes co-expressed with the factor in samples of this tissue

Co-expressed genes (300):
OR7E39P, RP5-1068B5.1, PFKFB1, QTRT1, OR7E43P, RPS24P8, HOATZ, RP11-244F12.1, PIAS1, DAPL1, EPHA10, RP11-346D6.4, GPR132, CAPNS2, SKP1P1, KCNH6, SLC9B1, RPL31P2, LDHBP1, RP13-383K5.4, SCN3B, RP3-393P12.1, POLM, PRMT8, KCTD9P2,
CFAP418, C6orf141, RP11-758N13.3, MED15, SFMBT1, RP11-52B19.10, EXPH5, KCTD9P4, RPL12P17, RAB40C, LRRC46, ETFA, CDKL5, PDCD7, GSTM1, SLC52A2, ALG1L9P, CYP17A1, RPS24P6, PAQR6, RABEP2, TTBK2, SEPTIN9, RP11-234N17.1, EPN1,
BNIPL, EMC10, NCCRP1, MED25, ZBTB8B, MTCO3P21, STK11, TBX6, CYBC1, STKLD1, C1orf210, CLDN22, ZNF180, GBA2, ZNF521, RAPGEFL1, FN3K, NPHS1, ZDHHC5, AIRE, NR5A2, NDUFS6, RP11-941H19.2, MBOAT7, RPL12P10,
CTB-50L17.10, ATP7B, LRG1, BHMT, SKAP2, ZNF594, PAK4, IL10, ZNF747, KMT2B, NLRX1, BCAS1, ITGAL, CHEK1, SF3A2, RP11-486A14.1, ZNF548, RP1-283E3.4, IQCN, GRM6, SPSB4, AC063976.7, PRKCSH, SLC38A10, ACAD8,
GARIN2, UPF1, RP11-416L21.1, SYMPK, MILR1, CCL22, GPAM, VARS2, TSLIG2, G6PC2, SCAF1, C5AR1, ATP6V0C, WDR90, SNRNP70, GS1-309P15.4, MGC2752, RSPH3, NCKAP5L, UBE2K, STX16, DNM2, SLC24A5, ARHGDIA, MARK4,
CACNG3, TMEM259, MLLT1, PCDHB11, MGRN1, SPIDR, ANAPC2, ZNF764, FBRSL1, SPRING1, SLC7A13, PPP6R1, ZNF865, PPP1R8, IFT22, CIC, SLC2A4RG, TMEM268, RABL6, RP11-3D23.1, STRN4, RP11-805L22.2, CASKIN2, PXDN, CSNK1D,
KDM4B, ARHGEF1, MINK1, SNX31, CEP170B, XAB2, MAB21L3, ISLR2, FBRS, ATXN2L, TARS2, PPP1R12C, OGFR, VAX1, NLGN2, FUT1, ATG2A, TBC1D10B, SH2B1, U2AF2, AP2A1, UPK1B, SPMIP8, WWC1, BAG6,
DAPK3, UBAP1L, MYOZ3, CLASRP, SH3GLB2, CHMP4B, TNK2, SIPA1, CLCN7, SART1, TAOK2, INTS1, ZDHHC8, CPSF1, INPPL1, PRKACA, RP11-58E21.1, ZIK1P1, SUPT6H, CCDC163, LMF2, PODNL1, ASB1, PRRC2A, MYO1C,
HNRNPUL2-BSCL2, CTB-50L17.14, PTOV1, H1-10, ARFGAP1, CPT1C, TTLL2, SF1, CDK16, BTBD18, GRK2, GPR12, SLC35E2B, CLUH, APTX, ATN1, ZNF470, PTMS, SCAMP4, ZNF512B, CLPTM1, CNOT3, PNPLA6, CFAP299, NUMA1,
ANKRD52, FLYWCH1, PLEKHG5, DMPK, FOXP4, RPS25, FRG2, MTA1, ZMIZ2, BTBD2, GIPC1, ULK1, DMWD, AGRN, GNB2, LONP1, MOGS, TELO2, WDTC1, ZNF154, CDC42EP1, NOMO2, DGCR2, TSC22D4, MAP2K2,
ACIN1, ZNF653, RAB11FIP3, SCRIB, NUCB1, TRIP6, CNPY4, PSME3, ING1, CTIF, LRCH4, SPC25, MAGED1, TRIM68, PFKL, PLXNB2, ZNF516, GSK3A, USF2, CLSTN1, CCDC102A, RHOT2, NCOR2, FKBP10, EVI5L,
TNRC18, PRR12, GNAS, INO80E, CEP131, EDC4, PRKD2, FHIP2B, RING1, RP11-475C16.1, AP2A2, SYDE1, SRRT, MLLT6, KCTD18, LRFN3, RAVER1, P3H4, SPEG, LLGL1, FZR1, KAT2A, TMEM94, ACTN4, DVL3
